regulation of MyD88-independent toll-like receptor signaling pathway
Macaca mulatta, Gene Ontology annotations

Any process that modulates the frequency, rate, or extent of MyD88-independent toll-like receptor signaling pathway.

Identifier: GO:0034127
Synonyms: regulation ofMyD88-independent TLR signaling pathway; regulation ofMyD88-independent toll-like receptor signalling pathway
Parent terms: is a regulation of toll-like receptor signaling pathway
Regulates: regulates MyD88-independent toll-like receptor signaling pathway
Child terms with annotated genes: negative regulation of MyD88-independent toll-like receptor signaling pathway (1)
Aspect: biological process
Evidence codes: IEA electronic annotation

Genes annotated directly (1):
- IRF7 (interferon regulatory factor 7): involved in, IEA

Further genes annotated to more specific terms (1):
SARM1
